Organism: Homo sapiens
Source: ChEA3 tissue library, brain
Content: genes co-expressed with the factor in samples of this tissue

Co-expressed genes (300):
NPAP1, AC023449.2, LCE2B, KRT223P, MMS22L, DYNLL1P4, ARID2, KIF20B, EIF4E, RBMXL3, LSM12, STRN3, PAN3, ANP32E, CTC-459F4.7, CSNK1A1, CDK1, ANKRD10, SKIDA1, TOR1AIP2, HBP1, FFAR3, G2E3, ASPM, RP11-497J7.1,
PPIHP1, ECT2, TLK1, OR13C1P, RP11-572P18.1, AC005307.3, C18orf54, SBNO1, DCUN1D4, LRRC37A14P, AASS, SRSF3, PTBP2, BUB1, CXCL17, THUMPD1, TRA2A, CKS2, RBM17P3, RTKN2, ELMOD2, KLHL28, PSMA2, PDE6C, STK17B,
ZNF626, PPP1CB, BAG4, SAR1A, EFNA5, LDHAL6CP, PTTG1, TMEM33, RP4-687K1.2, AF131215.1, ZC2HC1B, KIF14, SHISA2, PPIP5K2, MTPAP, BARD1, PPP6R3, ZNF286A, TMEM209, GPN1, CXADR, PHIP, CCDC18, LDHB, FIGN,
AEBP2, CYP4A22, SLX4IP, SMC2, SEC22B, DDX10P1, CTC-421K24.1, BZW1, CENPF, G3BP1, RRN3P1, RAD51AP1, MORF4L1, QRSL1P3, PDCD4, CHP1, SINHCAF, PSPHP1, NUSAP1, CAPZA1, CLN5, SLC30A2, RP11-851M3.1, RP11-3K24.1, NEIL3,
TTK, TMEM41B, CCDC73, FNIP1, CENPE, RANBP17, ZNF969P, TOB1, TRIM59, NOSTRIN, SASS6, LCLAT1, SGO2, SET, DLGAP5, STMN1, NCAPG, XRCC4, NR6A1, THOC2, TNFRSF9, TRIM51EP, STX8P1, KIF18A, AC011043.1,
RNF135, TRAPPC2, ZBTB10, WTAP, MTF2, AC011998.4, DPH6, BNIP3L, BFSP2, OCLN, CBR4, KIF23, PCBD2, CTCFL, NUP107, NIBAN3, FILIP1, SNRPGP10, LYL1, NHSL1, DYNAP, RP4-635E18.9, ACSM2A, DEFB129, TOP2A,
DOCK11, RP11-153M7.3, ZPBP2, ORC3, CNOT9, C6orf62, ANKRD20A19P, AC004076.7, DAAM1, RP11-119D9.4, THRAP3, HPSE, MAPK1IP1L, RP11-526A4.1, DYNLT3P1, PAFAH1B2, EIF2S3, CDCA2, LINC02898, FAM111A, RP11-507D14.4, H2AZ1, MPHOSPH9, SLC30A8, FAM24A,
RP11-569G9.7, ENTPD1, BET1, ZFHX4, CTD-2301A4.3, SLC35F5, RP11-453N18.1, AC144530.1, NCOA3, INTS6, ALG10B, SP4, SREK1, PGGT1B, CENPK, MMADHC, TIA1, RP11-484L7.2, RPS15AP16, CTC-359D24.3, XRCC5, PSMB5, CMTR2, TCF23, RP11-500M8.7,
FAM117B, CSTF1, UBA3, PARPBP, SRSF6, HMGN2, TIMM23B, SLC25A15P2, RP11-244E17.1, MRPL42, CALM2, TECRL, PIAS1, CEP57, MIER1, RP11-677O4.4, C9orf72, NDC80, INSR, PRSS29P, PDK1, CASP2, MSANTD2, SPACA3, REST,
RP11-74M13.4, HMMR, CA6, CWC22, RPL7, IAH1, FCF1P2, VDAC3, DPYSL2, CPNE8, HIBCH, CKAP2, CXADRP3, LCOR, NUP37, ZNF429, CNOT2, PAICS, TSC22D2, RP5-892G5.2, FAM171B, RP11-577N1.2, MCOLN3, RP11-801G16.2, TBL1XR1,
PSMD11, PCMTD1, SNW1, LIN7C, LRRC10, ALPK1, FANCD2, XRRA1, UBE2G1, CCDC175, CACUL1, VPS35, IGDCC4, RP11-272L13.4, RDH16, GABPB2, PON3, EYA3, PBK, PATE4, RP1-224A6.8, CLEC10A, DCLRE1C, NUP43, ARHGAP15,
PROX2, FAM76A, ARPIN-AP3S2, SALL4, ABCD3, NPHP3, RO60, FANCM, NANOG, RP11-144C15.2, THADA, SDR42E1, CAPZA2, CYP4B1, SSBP2, CTD-2554C21.2, XKR5, ZNF117, TMEM78, SLC22A25, TMEM52B, FAUP2, SALL3, HTRA4, AL365202.1

Transcription factor: ZNF230 (zinc finger protein 230)
